GO term: myoblast fate determination
Species: Mus musculus
Database: Gene Ontology annotations
Description: The cell fate determination process in which a cell becomes capable of differentiating autonomously into a myoblast regardless of its environment; upon determination, the cell fate cannot be reversed. A myoblast is a mononucleate cell type that, by fusion with other myoblasts, gives rise to the myotubes that eventually develop into skeletal muscle fibers.
Identifier: GO:0007518
Parent terms: is a cell fate determination; part of myoblast fate commitment
Aspect: biological process
Evidence codes: IDA direct assay

Genes annotated directly (1):
- Myod1 (myogenic differentiation 1): acts upstream of or within, IDA PMID:12486129
